# negative regulation of signal transduction

Organism: Homo sapiens
Source: Harmonizome dataset GO Biological Process Annotations 2015
Set type: biological process

Any process that stops, prevents, or reduces the frequency, rate or extent of signal transduction. (Gene Ontology, GO_0009968)

Genes (965):
ABL1, ABL2, ACAA2, ACKR3, ACOD1, ACVR1, ADA, ADAM17, ADAMTS12, ADAMTSL2, ADAR, ADGRA2, ADH7, ADIPOQ, ADRA1A, ADRA2A, ADRB2, ADRB3, AGT, AGTR2, AHSG, AIDA, AJUBA, AKAP10, AKT1,
AKT1S1, AMBP, AMER1, AMER2, AMHR2, ANKRD26, ANKRD6, AP2A1, AP2A2, AP2B1, AP2M1, AP2S1, APC, APC2, APCDD1, APOA1, APOD, APOE, AR, ARAP3, ARHGAP24, ARHGAP35, ARHGEF1, ARHGEF11, ARHGEF12,
ARHGEF2, ARHGEF7, ARRB2, ASH1L, ASPN, ASXL1, ATP2B4, ATXN1, ATXN7, AVP, AXIN1, AXIN2, BAG5, BAMBI, BANK1, BARX1, BAX, BCL2, BCL2A1, BCL2L1, BCL2L10, BCL2L12, BCL2L2, BCL6, BCL9L,
BDKRB2, BECN2, BEND6, BICC1, BICD1, BIRC6, BMAL1, BMF, BMP2, BMP4, BMP5, BMP7, BMPER, BPIFB1, BRAP, BRCA1, BTRC, C1QBP, C1QL4, C1QTNF3, CACTIN, CALR, CARD19, CARD8, CASP8,
CAV1, CAV2, CAV3, CAVIN3, CBL, CBLB, CBLC, CBY1, CCAR2, CCDC22, CCL5, CCND1, CD109, CD300A, CD3E, CD44, CD46, CD74, CDC34, CDC42, CDH1, CDH2, CDKN2D, CER1, CFLAR,
CHAC1, CHD8, CHP1, CHRD, CHRDL1, CHRDL2, CHST11, CIB1, CIDEA, CILP, CISH, CITED1, CLOCK, CLTA, CLU, CMYA5, CNKSR3, CNMD, CNOT1, CNOT2, CNOT9, COL2A1, CREB3, CREB3L1, CREBRF,
CRHBP, CRHR2, CRIPAK, CRIPTO, CRTC3, CRY1, CRY2, CSF2, CSK, CTH, CTHRC1, CTNNA1, CTNNB1, CTNNBIP1, CTNND1, CTTN, CUL3, CX3CL1, CX3CR1, CXCL12, CXCL8, CYLD, CYP26A1, CYP26B1, CYP26C1,
CYP7B1, DAB1, DAB2, DAB2IP, DACT1, DACT2, DACT3, DAG1, DAND5, DAPK1, DDIT3, DDIT4, DDIT4L, DDX3X, DEFB114, DEPTOR, DGKZ, DHRS3, DHX58, DKK1, DKK2, DKK3, DKK4, DLC1, DLG1,
DLK1, DLK2, DLX1, DLX2, DNAJA1, DRAXIN, DRD2, DRD3, DUSP1, DUSP10, DUSP14, DUSP16, DUSP18, DUSP19, DUSP2, DUSP21, DUSP22, DUSP26, DUSP3, DUSP4, DUSP5, DUSP6, DUSP7, DUSP8, DUSP9,
DVL1, DVL2, DVL3, DYRK1A, ECM1, EGF, EGFL7, EGFR, EGR1, EID2, ELAPOR1, ELF1, ELL3, ENPP1, EPHA2, EPN1, EPO, EPS15, EPS15L1, ERBB3, ERRFI1, ESR1, ESR2, EYA1, EZH2,
F2RL1, FAF1, FAIM2, FAM89B, FBN1, FBN2, FBP1, FBXW11, FBXW7, FCRL5, FGA, FGB, FGF10, FGF9, FGFR3, FGG, FIGNL1, FKTN, FLCN, FNIP1, FOXH1, FOXM1, FOXO1, FOXO3, FOXP1,
FRZB, FST, FSTL3, FUZ, FXN, FYN, FZD1, FZD6, G2E3, G3BP1, G3BP2, GAS1, GAS6, GATA1, GATA2, GATA3, GBA1, GCG, GCLC, GCLM, GDF3, GDNF, GDPD5, GFRAL, GIPR,
GLG1, GLI1, GLI3, GLIS2, GPC1, GPC3, GPD1L, GPR161, GPR21, GPR37L1, GPRASP1, GPS1, GPS2, GPX1, GRB10, GRB2, GREM1, GREM2, GRINA, GRK1, GRK2, GRK3, GRK4, GRK5, GRK6,
GRK7, GRM5, GSC, GSK3A, GSK3B, GSTP1, HDAC1, HDAC2, HDAC3, HECW1, HERPUD1, HEY1, HEY2, HEYL, HGF, HGS, HHEX, HHIP, HIC1, HIF1A, HIF1AN, HIGD1A, HIPK2, HIPK3, HMGB2,
HMGCR, HMGXB4, HMOX1, HRG, HSPA5, HSPB1, HTRA1, HTRA2, HTRA3, HTRA4, HTT, HYAL2, HYOU1, ICAM1, IER3, IFI6, IFT122, IFT54, IFT80, IGBP1, IGF1, IGF1R, IGFBP3, IGFBP5, IHH,
IKBKG, IL10, IL18BP, IL19, IL1A, IL1B, IL1RN, IL33R, IL36RN, IL4, IL7, ING2, INPP5K, INS, INVS, IRAK3, IRF4, IRS1, ISL1, ITCH, ITGA1, ITGA3, ITGA6, ITGAV, ITGB1,
ITGB1BP1, ITPR1, IVNS1ABP, KANK1, KANK2, KCTD11, KCTD13, KDM1A, KIF26A, KIF7, KLF4, KLHL12, KLK14, KREMEN2, LATS1, LATS2, LAX1, LDLRAD4, LECT2, LEF1, LEMD2, LEMD3, LEPROT, LGALS3, LGMN,
LGR4, LIF, LIMD1, LITAF, LMBRD1, LMNA, LMO3, LPXN, LRP1, LRP4, LRP6, LRPAP1, LRRK2, LTBP1, LTF, LYN, LZTS2, MAD2L2, MADD, MAGEA1, MAGI2, MAP2K5, MAP3K7, MAPK14, MAPK7,
MAPK8IP1, MAPKAP1, MAPKAPK5, MARVELD3, MBIP, MCC, MCL1, MDFI, MDM2, MECOM, MED12, MEIS3, MEN1, MESP1, MFN2, MGRN1, MIF, MISO1, MLLT3, MMP3, MMP9, MMRN2, MNT, MPV17L, MRTFA,
MSTN, MTMR4, MUC1, MUL1, MYADM, MYC, MYH9, MYOC, NANOG, NANOS3, NCOA5, NCOR1, NDRG2, NDRG4, NDUFA13, NDUFS3, NEDD4, NEDD4L, NEURL1, NEUROD1, NF1, NF2, NFE2L2, NFKBIA, NFKBID,
NFKBIL1, NGFR, NHERF1, NHERF2, NKD1, NKD2, NKX2-1, NKX2-5, NKX3-1, NLE1, NLK, NLRC3, NLRC5, NLRP12, NLRP3, NLRP6, NLRX1, NME5, NOC2L, NOD2, NODAL, NOG, NOL3, NONO, NOS1,
NOS3, NOTCH1, NPHP3, NPHP4, NR0B1, NR1D1, NR1H2, NR1H3, NR3C1, NRARP, NRP1, NUAK1, NUAK2, NUMB, NUP62, NXN, OFD1, OLFM4, ONECUT1, ONECUT2, OPA1, OPTN, OTUD7B, P2RX7, PADI2,
PAFAH1B1, PAK1IP1, PAK5, PALM, PALM3, PAQR3, PARK7, PARL, PAWR, PBK, PBLD, PCGF2, PDCD4, PDCD6, PDE3B, PDPK1, PDX1, PEA15, PEG10, PELI3, PER1, PF4, PFDN5, PGAP2, PHACTR4,
PHB1, PHB2, PHF14, PHIP, PHLDA3, PHPT1, PIAS2, PID1, PIK3AP1, PIK3IP1, PIN1, PINK1, PKHD1, PLAUR, PLCL2, PLEK, PLEKHA1, PLIN5, PMEPA1, PPARG, PPEF2, PPIF, PPM1A, PPM1B, PPP1CA,
PPP1CB, PPP1CC, PPP1R15A, PPP2CA, PPP2CB, PPP2R1A, PRAME, PRAMEF1, PRAMEF15, PRAMEF16, PRAMEF17, PRAMEF2, PRAMEF22, PRAMEF6, PRDM1, PRDM14, PRDM16, PRELID1, PRICKLE1, PRKAA1, PRKAA2, PRKACA, PRKACB, PRKCA, PRKCB,
PRKCD, PRKCQ, PRKCZ, PRKN, PRNP, PRR5L, PSEN1, PSEN2, PSMA1, PSMA2, PSMA3, PSMA4, PSMA5, PSMA6, PSMA7, PSMA8, PSMB1, PSMB10, PSMB11, PSMB2, PSMB3, PSMB4, PSMB5, PSMB6, PSMB7,
PSMB8, PSMB9, PSMC1, PSMC2, PSMC3, PSMC4, PSMC5, PSMC6, PSMD1, PSMD10, PSMD11, PSMD12, PSMD13, PSMD14, PSMD2, PSMD3, PSMD4, PSMD5, PSMD6, PSMD7, PSMD8, PSMD9, PSME1, PSME2, PSME3,
PSME4, PSMF1, PTCH1, PTCH2, PTEN, PTGIR, PTPN1, PTPN2, PTPN22, PTPN6, PTPRC, PTPRE, PTPRJ, PTPRO, PTPRR, PXDN, PYCARD, RAB7A, RAB7B, RABGEF1, RACK1, RAF1, RANBP9, RAPGEF1, RASA1,
RASA2, RASA3, RASA4, RASAL1, RASAL2, RASAL3, RASSF2, RB1, RB1CC1, RBX1, RELA, RFFL, RFX4, RGS1, RGS10, RGS11, RGS12, RGS13, RGS14, RGS16, RGS17, RGS18, RGS19, RGS2, RGS20,
RGS21, RGS22, RGS3, RGS4, RGS5, RGS6, RGS7, RGS7BP, RGS8, RGS9, RGS9BP, RGSL1, RHOH, RIPK1, RITA1, RNF115, RNF126, RNF149, RNF34, RNF43, ROBO1, ROR2, RORA, RPGRIP1L, RPH3AL,
RPS27A, RPS6KA6, RPS6KB1, RRM2B, RRN3, RUNX2, SALL1, SALL3, SCAI, SCG2, SCRT2, SCYL2, SDHAF2, SELENOS, SENP2, SERPINB3, SERPINE1, SERPINE2, SFRP1, SFRP2, SFRP4, SFRP5, SGMS1, SH3BP4, SH3GL2,
SH3KBP1, SH3RF1, SHH, SIAH2, SIGIRR, SIRT1, SIX3, SKI, SKIL, SKOR1, SKOR2, SLA2, SLC25A5, SLC35C1, SLC35F6, SLIT2, SLIT3, SMAD2, SMAD3, SMAD6, SMAD7, SMARCA4, SMPD1, SMURF1, SMURF2,
SNAI1, SNAI2, SNCA, SNX13, SNX14, SNX25, SNX6, SOCS1, SOCS2, SOCS3, SOCS4, SOCS5, SOCS6, SOCS7, SOD2, SORL1, SOST, SOSTDC1, SOX10, SOX17, SOX2, SOX9, SPART, SPINK1, SPRED1,
SPRED2, SPRED3, SPRY1, SPRY2, SPRY4, SRC, ST20, STAM, STAM2, STAMBP, STAT1, STK3, STK38, STK4, STMN3, STRADB, STRAP, STRN3, STUB1, SUFU, SULF1, SULF2, SYNGAP1, SYNJ2BP, SYVN1,
TAF9, TAF9B, TAOK3, TAX1BP3, TBC1D10C, TBC1D7, TBX18, TBX20, TCF21, TCF7L2, TERT, TFAP2A, TGFB1, TGFB1I1, TGFB3, TGFBR1, TGFBR2, TGFBR3, TGIF1, THBS1, THY1, TIMP2, TIPE1, TLE1, TLE2,
TLE5, TLR4, TLR9, TMBIM1, TMBIM6, TMEM127, TMEM161A, TMPRSS6, TNF, TNFAIP1, TNFAIP3, TNIP1, TNIP3, TNK1, TOB1, TP53, TP73, TPT1, TRABD2A, TRABD2B, TRAIP, TRAP1, TRIAP1, TRIB1, TRIM32,
TRIM33, TRIM40, TRIM59, TRIM67, TSC1, TSC2, TSKU, TSPAN6, TULP3, TWIST1, TWSG1, TYRO3, UACA, UBA52, UBASH3A, UBB, UBC, UBE2B, UBR1, UBR2, UCHL1, UCHL5, ULK3, UNC5B, URI1,
USP15, USP47, VASN, VDAC2, VNN1, VRK3, VWC2, VWC2L, WFS1, WIF1, WNK2, WNT1, WNT11, WNT3A, WNT4, WNT5A, WNT5B, WNT7B, WNT9A, WTIP, WWC1, WWC2, WWC3, WWOX, WWTR1,
XBP1, XDH, XPO1, YAP1, YBX3, ZC3HC1, ZFYVE28, ZFYVE9, ZGPAT, ZMYND11, ZNF366, ZNF385A, ZNF536, ZNF675, ZNRF3

Link: http://amigo.geneontology.org/amigo/term/GO:0009968
